Transcription factor: MAFF (MAF bZIP transcription factor F) (part 2 of 3)
Species: Homo sapiens
Database: TFLink, small- and large-scale evidence

Targets, continued:
MAPDA, UNC79, DNPH1, SYT14, KLHL20, ETFBKMT, H2AC4, CSTF3, NSMCE2, POU2AF1, RPL38, PPAT, C11orf16, NUPR1, TMBIM1, ARPC5L, POU6F2, NOCT, CEP68, RTL10, LCORL, CEP295, LCT, CLCN6, HJV,
KIF3C, GPATCH2, LRRC41, COPS6, ANKRA2, CRYGS, LRRC52, ZNF485, SLC75A1, TIGD4, CYREN, EGF, IGF1R, SLC25A32, SETD1A, RBMX, NDUFS1, SUPT7L, GPHN, DMAP1, CPEB3, GOLGA3, PSMD7, MYG1, MIGA2,
FH, CCDC106, CAPZA2, SLC2A14, ARL6IP5, TBC1D4, ANKRD17, NYX, ZNF407, NSA2, VGF, EPB41L3, GMEB2, NADK2, UXT, SNX24, PPP1R12C, CDC42BPA, VPS8, CLINT1, ZNF410, NDUFS4, CLN3, C9orf85, HEATR6,
SAMD10, PRKAG1, EIF5B, OAS3, PPIL4, WDR46, SKIC2, GOPC, TIPIN, ISCU, UHRF2, EGLN3, SH3YL1, GLA, EXOC1, PACS1, FGD3, ATN1, KDM5A, LELP1, ZNF644, NES, MYH9, ALDH1B1, RIMKLB,
BLCAP, THOC1, CDC45, H1-3, SMIM8, ARMC5, RPL8, PTGS2, PLPP5, SEC22A, FLYWCH1, LEMD2, PRR35, KCTD1, ARHGAP45, RPL14, EIF1, F3, POMGNT2, ALG1, LYRM1, OR5B2, NECTIN2, ADNP, CHURC1-FNTB,
HMGN4, ATP2B4, CLCF1, PRR14, CSPP1, CEP104, SRSF1, TARS1, NBL1, STT3B, ING2, ADTRP, SLC67A2, MGST3, ZFAND6, AK1, PIK3C2B, CREB1, DECR2, B3GAT3, SDF2, NINJ2, WDHD1, SV2B, RNASE11,
PKNOX1, RPS13, THUMPD2, PRICKLE3, TOP2A, SEC16B, MECR, MRPS14, C19orf38, ZFP91, RPLP1, ZNF3, KIF11, TIPRL, KLHL17, HCN3, RBM28, TRA2B, DRG2, SPACA5, ATP6V1E2, FGF21, ZNF705A, TPCN2, OR56A3,
ZNF284, ZKSCAN5, GNPTG, AKAP4, KCNMB4, CCNJL, METTL16, RASD1, C16orf46, NUDC, UBR2, OTUD1, PTP4A2, MTCH1, RPL10A, HIGD2A, PDE4D, SFXN2, NBPF1, NCOA3, TIMM8B, SLC6A6, MYO1F, MEIKIN, ZNF747,
GKN1, ARMH4, IL3RA, CLCN4, PHF20, ANAPC13, RABGGTA, BRCA1, PPP1R12A, TRAPPC13, LMAN2, ZNF672, RTL6, ADGRE1, HDAC7, TMBIM4, ZNF488, SEPTIN7, EMC3, ASCC2, SLC49A4, SPAM1, RAB8A, AKAP11, COA6,
LYRM4, SLC44A1, SV2C, PSAT1, IL6, CLCN1, HPDL, FUBP1, SLC30A5, ZNF670, ANKRD33B, SYNJ2BP-COX16, GNAI3, VPS13B, CXCL14, IFT122, ANKRD61, OR51D1, RPS15, WNT10A, ACOT2, TRAV40, PNN, PATZ1, SENP6,
ULBP1, TDP2, IPO11, PAXBP1, DEPTOR, TMEM65, GRHL3, THBS1, TPD52, NEK8, LOXL4, NBN, ENTPD7, CNP, TCERG1, AMOT, TIAM2, ZFP90, HTATSF1, DYNC1LI1, LGALSL, TES, ACTN3, CCDC134, P4HA2,
CDC25B, WFIKKN1, GPAT3, HMOX1, ENTPD2, ATG9A, FAM133B, RMI1, ASXL3, ATG12, PRMT2IP, NOSIP, SGCE, BOK, DBF4B, IFT172, RNF126, DDI2, CHRNA4, ACTA2, LYZL1, L3HYPDH, DNAH2, RNF220, NXNL2,
ENY2, SIK2, MRTO4, PIP5K1A, VIRMA, MYCL, CENPN, ING4, SMC5, MEN1, ANGPTL4, NOL7, KMT2D, TMEM179B, GK, RPS24, HES7, CFAP157, CPA6, GOLM2, GOLGA5, MAP2K5, ETS2, PROSER3, RECQL4,
CDK13, FCHSD2, AKIRIN2, CAMLG, TMEM170B, NHERF1, NSUN5, KRTAP4-5, JAG1, TLCD2, ORC6, PIWIL2, BOC, PCDHB16, H1-4, IMPA2, NGRN, DNAAF1, SHCBP1, CDK2AP1, FAABTP, CBR4, ACVR2B, VAMP1, PEX11A,
YIF1A, ZCCHC8, LOXL3, FANCI, ASF1B, KCNT1, SYAP1, LAMA3, N4BP2L2, FOSL1, ZSCAN10, H2BC17, EFTUD2, SRP68, GVQW3, STRIP1, ETNK2, ENO1, SF3B5, POLR2E, SLC22A15, P3H4, ERP29, GLMN, PAPSS2,
FOXD1, CAPZB, CHMP1B, ZCCHC9, MAN2A1, CNRIP1, PPID, CLTB, GSR, COPG1, MPHOSPH10, SETDB1, BCAT2, MORN3, CCDC158, DKK1, SDHC, P4HTM, DNHD1, POLR3D, UBQLN2, SMARCAL1, SLU7, TXNDC15, LTF,
MAP4, PYCR2, CTC1, SHF, LRRC28, SLC25A5, AIF1, STARD9, VPS4A, TMEM79, PTGER4, SYCP2, RTN4, HADH, NDUFAF5, PDE10A, NLGN2, PLEKHA2, RPL27A, WDFY3, MYPOP, PIGC, ILF2, FHIT, CDC7,
NPC1, CRIP3, SNRNP40, MON2, CFAP298-TCP10L, CCN3, DCAF16, CDC37L1, SCML1, TEPSIN, DYNLT2B, METTL13, FBXO4, LSM14B, GABARAP, ARNT, BBS4, CRAMP1, MYLIP, TRPC4AP, MTAP, RAG1, FNDC5, MIP, ATAD5,
GBF1, MPG, GARIN5A, CLCC1, NRXN1, AP5S1, DMWD, LAMB3, SPRED2, ASPSCR1, FBXO17, EXOSC3, DYNLRB1, CARF, DNAAF9, PDZK1, STX16, TPR, SLC35F4, TOB2, SEPTIN9, FOXM1, PLEKHB2, LAMB1, CAPN7,
CCDC174, SLC22A5, SMIM10L1, PMVK, EIPR1, CRB2, MRPS21, CPNE7, APBB1IP, MDP1, PAQR4, ATG4D, NDUFS6, DLL4, TSPAN19, MSANTD4, GALT, LYRM7, DNTTIP1, GREB1L, PPP2CA, TFE3, STAP2, TWF1, DENND2A,
AAR2, FUZ, IRF6, PPP1R37, LIG4, PSMA2, CFAP20, TRAM1L1, DKK3, CCNK, CNGA4, ZNF12, SDHD, HSD11B1L, EED, MATR3, CIITA, TCP1, SMURF2, HOXC4, KLHDC8B, PRSS55, DFFA, IFT54, ECM1,
ANKRD39, ATP2B1, AMN1, CHN1, C6, SYS1-DBNDD2, RSPO2, NCAPD2, OR10H4, FTSJ1, SEC61G, SPDL1, AGBL2, ATP2A1, MAP3K12, FOS, FBRS, UBE2Q1, PSPH, RAD51AP1, NFATC2IP, PLD1, RTN4RL2, TMEM167A, ANXA11,
ZNF514, LMF2, ZIK1, ZNF302, SQLE, HSPA14, CIAO2B, SLC67A1, THRAP3, INTS10, KRT37, GHDC, TBL1XR1, RPS12, SND1, PEG3, CWF19L1, KANTR, NDUFAF7, SPTLC1, ATG101, HPS4, UQCC4, BLOC1S2, ACYP2,
SLCO4A1, BUB1, SNAPC4, DNA2, CRADD, MLXIP, TNIP1, RAB3A, KNSTRN, PYURF, TSLIG3B, KIFAP3, DLL1, LURAP1L, EXOC7, C2CD2L, SMYD5, LDHA, TMEM238, ZNF165, XIRP2, CDA, TBC1D5, RPL3L, DPH7,
POLDIP2, TLR6, ALLC, DHX29, ZACN, MTMR11, SLC27A2, JADE3, YOD1, RRBP1, FAM3C, TOMM5, CORO1C, PROC, PTGDS, NKAPD1, SUGP1, HOOK1, TINAG, CDCA4, TMEM51, TMEM68, TM4SF5, TMBIM6, RPIA,
GUCA2A, ZNF775, MBP, ERICH6, HTD2, ALDH6A1, HMGXB4, C2orf42, C10orf90, RUBCN, ATP6V0A4, SECTM1, PRMT2, ACBD5, BCAP31, APC, CREBRF, SCNN1B, METRN, TP53INP2, H2AX, TDH, KANK3, CCDC110, RPA2,
MSX1, ARGLU1, ZNF470, NDC80, TYW2, CHD4, RNF187, MASTL, ACBD3, SLC16A6, CCM2, ZNFX1, CTTNBP2, ABTB2, SFXN4, MSH4, TMEM116, ETFB, POLA1, NEDD8, ARSG, SPAST, DVL2, TGOLN2, CCDC24,
TRIM29, NRDC, POGLUT1, PEX6, CHD3, NEGR1, UBE2M, MIEN1, EXTL2, WDR93, ATF7IP2, SIRT1, PPM1D, ADGRL1, SLC25A29, SLC48A1, ZNF639, TMEM101, SAXO1, SUPT16H, CAAP1, TIGD7, MTRES1, RECQL5, SULF1,
FOXP4, TIMM9, ZNF473, PCDHB9, TMC6, EIF5A2, ATP6V0D1, TMEM52B, TBL3, ZBTB34, DISC1, ATP10D, PCLO, ZFYVE21, ALG8, CHAF1A, TRIB3, APOM, PCDHB6, RBKS, SLC25A24, TBCD, SKA3, TXLNG, CLIC1,
TCN2, DUSP5, KIF21A, GUK1, HYI, ZNF622, MGAT2, AGFG2, PPP1CB, MBD1, DNER, RPS27, AKAP3, ADAMTS2, SWSAP1, WDR74, ID1, WDR45B, U2AF2, SANBR, STK32C, HBD, SGK1, ZFAND2A, LGI2,
HARS2, DNAL4, EXOSC5, TCTN1, MRPS27, CLPTM1L, MALSU1, CLDN22, VPS18, SCAMP4, SCAMP1, FER, HNRNPD, UBE2G1, GALNT11, ADGRG3, GPR39, BTF3, IL10RB, PLA2G15, AP3S1, GAMT, PES1, ZNF516, EIF2S3,
TTC23, TMEM161A, EXD2, PPP1R13L, TCF7L2, SLC35G2, TLX2, CENPE, FBXO11, GSTCD, RPS18, GH1, DNAJC28, TRABD2B, DPCD, IFT38, TRAFD1, CASP2, MRPL55, CBFA2T2, TMEM186, FCAMR, NDUFA9, MXD1, NDUFAF8,
OTUD7A, LPXN, CHMP5, FBF1, ADORA3, GFM2, ALDOA, TENT5A, C22orf46P, XPNPEP3, NHERF2, ABHD12, COPE, TIAL1, FASTKD5, ITFG1, LIN9, ZNF550, CCDC78, TEN1, MYO18B, CLEC12B, ANXA6, ADAM15, ALB,
IRX3, DUT, CCND1, SNX30, ZFP28, TIMM44, MORC2, RAB35, ANO10, AHSG, ALS2CL, ARFRP1, OR10A4, ZNF197, CNOT4, ZNF37A, GARNL3, REX1BD, PRR4, ZNF226, NEK7, MZF1, GOLIM4, CPSF7, ATF7IP,
CTSB, PLCG2, QTMAN, ANXA7, DAZAP1, SUOX, BCL2L1, SERINC3, BHLHE41, FHIP2A, FBXO22, MALT1, TPRA1, FAM53C, R3HCC1L, GTF3C6, ARG2, FBXO3, JSRP1, PTS, SETBP1, LSM1, PLCXD1, SEC14L1, TMEM184C,
HSPA9, ALDH1A2, AGA, RRP15, KCNH4, CASKIN2, VAPA, PPARD, MAP3K13, SRP19, DPP3, MSMP, ERC1, ZNF780A, ANXA1, DNAJB12, MTHFS, RBBP7, RNF38, IL17RC, RAB5B, OTUD5, NUDT6, SERINC5, BBX,
RPS29, MAGEF1, GLUD1, PBK, LAMA1, SEM1, COX18, LRRC20, GARIN2, CRYGA, CNTNAP2, WDR36, COL7A1, BBS1, KLC4, NFYC, MED22, GPX8, EIF4E, TUT1, APOO, MON1B, TSFM, PDIA4, SSR3,
TMF1, NOTCH1, ZGRF1, SH3RF3, RIMKLA, BTN2A2, RWDD3, PCBP3, ALDH3B1, EEF1E1, CDC25A, USP1, BROX, PREB, TUBGCP3, DRC3, ZBTB17, CDK1, FANCA, HAUS6, BCKDK, TTC6, TMEM107, CDC40, MRPS11,
TOP6BL, SIX5, ADD3, RAET1E, MRM2, RHOV, PARL, DHX35, MED9, SLC17A7, ATP6V0D2, ZMAT1, ASCC3, NCK1, NCOA7, ISG15, NAPEPLD, TEAD1, SLC38A8, LSG1, CD2AP, CDH2, FNTA, ZC3H12C, ADAMTS5,
FARP2, FAM149A, DHRS3, CRYM, RNF135, DMXL2, OGDH, CYB5R4, CIRBP, SH2B3, GALNT7, EFNA5, CLCN5, ZNF18, MIB2, USP44, SEPHS2, TLE2, RIC1, ZBTB33, GOSR2, UBAC2, LACTB, MAP3K15, ACAA1,
C2CD3, EXOG, BLZF1, FGD6, NDUFA3, COMMD1, DENND5B, PEX7, SCLY, SNTA1, NCBP2, RRP12, GCNT2, RND2, RIIAD1, DNAJB14, TLCD4-RWDD3, TFDP2, TBX10, PPM1B, ATF2, RC3H2, CACNA1A, CHGA, PARPBP,
FBXO33, BTBD7, HECTD2, FKBP9, KLHL1, PCNX4, KLHDC2, TVP23A, IRS1, FLCN, RBM43, NR1D2, NUDCD2, LSR, POFUT1, JUP, TRIM38, PTPRQ, EML2, NTMT1, CCNB1, CORO7, PATJ, DZIP3, DDX54,
TTI1, SNX15, PPP1R15A, MNT, WBP1L, CCT8, GNPDA1, ANAPC15, RMC1, ARFGAP1, MFSD11, MRTFB, ZNF524, TP53BP2, DCAF15, ZNF280D, SIRT6, PNO1, YEATS4, ABCC10, LXN, C5orf22, GPAA1, IGLV6-57, MCM2,
TMEM106B, SNRPE, LMNB1, PSMC3IP, SMIM22, MTARC2, FIMP1, RARS1, PSME2, SRSF6, PLXNC1, LCA5, AP1S1, PAF1, NUP62, TXNRD2, CDC42BPB, ATIC, PCDH7, SLC39A7, KCNK1, TAOK3, RNF208, RAD23B, TRAV17,
IGFBP3, ABHD17B, RLF, SLC35A4, DIMT1, GALNS, FNDC3B, BCAT1, ZBTB26, SEMA3G, SERPINA9, FRS2, XAB2, ASXL2, ZNF711, ZBTB48, CAMTA1, MOB1A, WDR90, GAK, ITGB5, NDUFA12, SP5, DENND1B, LMNB2,
CCDC186, GCAT, GPT2, GAREM1, MARK4, FGGY, NEK4, G6PC1, GTF3C1, IP6K2, GIPR, MAN2A2, PLCXD2, MXD4, VPS13D, ZNF599, RPL17-C18orf32, GEMIN6, DHX38, SEPHS1, AKR1B10, GLG1, EIF3M, FOXF1, DCUN1D3,
TBX3, RELB, SERINC4, AKAP13, MCM10, YPEL5, FGF13, CEMP1, SALL4, LDHD, CDHR1, SERPINI1, CHIT1, SLC30A10, TIMM23, LMTK1, ZC3H11A, PRMT1, PSMD11, LRRC37A3, NLRP4, FAM222A, DENND2B, FAM91A1, ESPL1,
ACD, RCOR2, GIGYF2, ZNF620, KAZN, IL3, CA11, CKS1B, ANAPC2, ELP1, WDR7, DLG4, TRAP1, PYGO1, JTB, ZNF587B, RIF1, PPP1R36, EMP1, ZNF580, SLC2A10, SLC16A11, PCGF1, PINX1, R3HDM2,
USP53, IQCC, CALR, SETX, MATCAP2, PIGL, DAB1, CCDC3, ZKSCAN8, FAM13A, ZNF571, SMS, MACROD1, GPX2, NQO1, CSF2RA, SNX13, SNTG2, UGCG, NEK11, LZTS3, SPAG5, PLA2G4B, MIEF2, INAFM2,
CFAP74, TEX29, SLC6A12, OR2AT4, TSLIG3A, QSER1, FAM220A, RERE, RPL26, EXOC3L1, HUNK, CHRNE, RSU1, ARL2BP, TPST1, KBTBD6, AGL, C1D, FCGRT, CHURC1, URM1, ESRP2, GSS, PIK3R4, FUS,
SPATA20, FGFR2, SARAF, TCEANC, KIZ, PPP6R1, GTPBP6, NFS1, RIOK2, C19orf47, SUCO, PA2G4, GRN, PSD4, HIF1AN, CDC27, LIN7C, ADNP2, AATF, SYNRG, P2RX4, MN1, RAB11FIP5, SGMS1, DPH6,
GTPBP2, TTC1, ITGA3, TAF3, ADSS2, CCDC163, BEND6, SPATA2, UGT1A6, DYM, SEC31A, CLDN6, ZNF354A, CCDC12, TBCC, TTL, MAD2L1BP, TBC1D8, C19orf25, ARL16, RPS17, SYNM, LIAT1, CUL7, PEDS1-UBE2V1,
PSMA7, AGPAT1, CLUL1, BNIP2, LY6K, MORF4L2, TRIM58, PDCL3, CTDP1, LDLR, GAS2L1, ANXA4, ARMC8, SMG7, KIF20A, MED27, IFI35, B3GALNT2, KLHL15, IGHMBP2, ACSM3, PFN1, TMEM205, SMAD2, DAP,
UBE2R2, FRMD3, LAMC1, IFRD1, METTL15, GTF3C3, UBQLN1, COL16A1, ZNF582, CCT5, ABHD3, PSENEN, TRPM7, SIN3A, CHST15, PIN1, DNAH8, SPSB2, RESF1, ATG16L2, FAHD1, PET117, SRSF4, BCL10, MARS2,
GARS1, ZNF143, METTL25, COX7C, LRRK2, CARINH, EME1, GALNT4, GOLGA8B, PMPCA, HOXC12, PRH1, SHC2, PITPNM2, SCRIB, NKD2, DIDO1, CFAP52, PFN2, CDCP2, GPX3, TEAD4, NDE1, ABAT, PTPRS,
STRADA, TADA1, ARHGEF9, SPPL2B, TPX2, LAMTOR4, PRDX5, GNMT, PRPF18, RAB33B, RNF213, TMEM187, ZNF8, RPS9, DDX20, VANGL1, SF3B2, UNC45A, DENND6B, VIM, FDX1, TRUB1, LSM5, MARF1, UBE2F,
NTAN1, ZSWIM7, RELL2, DAP3, ANKRD26, GAS1, PYROXD1, RFFL, SDR39U1, IBTK, SHBG, BATF2, GPATCH4, SMARCD2, CXorf38, PEX3, SEL1L, UBE3D, CDCA8, LRRC3C, NUDT8, CCN2, TMEM208, MLLT3, TSPAN4,
LCK, CDHR2, OTOF, MICB, ZNF214, RBM38, PSMA3, ANKIB1, CCNP, CELSR3, TIA1, NCSTN, AASDH, REXO2, TBL2, NCAN, EIF4A2, ZNF689, FADS2, SEC24C, U2SURP, TRIM28, RAVER1, PCNA, SAR1A,
SOX7, DCXR, SYNGR2, PANK1, ZNF222, RABGAP1, MIS18BP1, CAMK2G, SERGEF, GTF3C2, CACYBP, F8, PTP4A1, FAM168B, RPL37, CTNND1, MRPS35, EID2B, RBP1, ALS2, BYSL, TNFRSF10B, HCAR3, P2RY2, KIAA0753,
GPC1, ELOA2, MBD3L1, ASDURF, SH3BGRL2, POLR2B, TMEM18, ZNF593, KLRK1, MORF4L1, FAM161B, ZNF584, MYO6, KBTBD2, MNAT1, NOP16, CPVL, HEPN1, TMEM41A, SOS1, TTC38, MIER3, MTRF1L, AFF4, MYLK,
HDAC3, CCDC167, CSNK1E, CDC20, CFI, POMT1, KY, DENND2C, OSER1, ITGA7, CTDSPL, LPCAT1, PRDX2, SLC25A40, BLOC1S6, PAK1IP1, PTGES3L, SIRT3, PQBP1, MYH15, ELAVL1, PPM1G, FBXL19, DENND3, CALCOCO2,
MST1, CEBPE, LY86, GPC6, UBE2D3, MMP14, CFAP57, TIMM10B, NKAP, RSPH1, EEA1, FAM76A, APBB2, S100PBP, MTFR2, TRIM27, FBXO42, SOX13, CRB1, TARS2, RING1, KMT2E, PITHD1, SLC10A7, GIT1,
STAT5B, DNAJC24, EPC1, TBC1D13, HES4, ITPKA, SMIM12, ATP8A1, MRPL32, CTNNA3, ARID3A, ATP2A2, CCR3, RGS16, SYMPK, BSCL2, TAF1D, TMEM102, ACE2, RALB, CELSR1, NUFIP1, CD46, PNKD, FKBP14,
NF2, ILF3, LRFN4, PRRC2A, NIPAL3, OSCAR, RASSF2, TAAR9, CDC5L, MARCHF1, AGBL4, E2F3, SS18, ZNF512B, DCTPP1, RNFT1, PSMB3, ISY1, FAM24B, UCHL3, PPP2R3A, RPLP2, GOT2, CCDC71, EPS8L3,
AIPL1, UVRAG, DGKH, MSRA, CDH26, TRMT13, NOP58, VPS29, KPNB1, LRRC8A, TMEM214, BRK1, HAPSTR1, TINF2, TRAF7, SAV1, CIB4, CD151, ANKAR, UBA52, C17orf75, LYSMD3, SOCS7, SELENOW, ZNF608,
GPX4, PTRH1, IFI44L, IER3IP1, EDRF1, RPS8, WASF1, PTCD2, GRIN2A, DEMA1, KANSL1L, ZMPSTE24, ATAD2B, FAM89B, CREBBP, PRR34, ANAPC11, TCIM, STAG1, APEH, TRAPPC9, CRHR1, RNF19A, PCYT1A, MEF2D,
DCAF1, PLEKHG4, ETNK1, TEX261, FAF1, LRP1, LCMT1, SOAT1, C1orf159, FAS, PSKH2, ZC3H12D, SNTB2, ZNF195, CCDC90B, CUL5, FAM187A, ISCA2, C4BPB, ZNF277, TMEM267, H2AC7, ATPAF2, TXN2, ARHGAP15,
ARHGAP20, PPM1L, PRPF38B, GRIN1, CD70, FAM162A, NOC4L, BAIAP3, MEA1, HECTD3, ADAMTS1, SOCS5, IPO13, KDM4A, NFE2, ZHX1-C8orf76, ZNF585A, USF3, GHITM, ATM, ROPN1, TOP1, PTPN9, DECR1, ERI3,
FCHO1, ZSWIM9, SHPRH, SBDS, FBXO28, UBOX5, SIPA1, TRIM26, TMPRSS5, TKTL2, ENAM, SARS2, SPATA33, ZNF10, AIFM1, DCX, TMEM245, CKS2, MED8, MOSPD2, ATRAID, HMBOX1, PRR3, UROD, ACSM5,
FITM2, WAS, PUM1, EYS, MME, IL13RA1, RHOB, KDM3B, HMGA1, RAMAC, ADSS1, RABEP1, FRMD4B, SPPL2A, GDAP1, SP7, RXRB, CERT1, RPL28, NSUN2, GZF1, NPIPB2, AK9, RSF1, PCCA,
NUDT5, KRT5, BATF, SERPING1, FBXO45, ZSCAN12, RAD52, FKBP15, SEPTIN10, SAC3D1, RAB31, CACNA2D3, FSCN1, DUSP10, POLR2A, CYP19A1, DESI2, LZTFL1, GNG7, ZNF367, PAPOLA, OCSTAMP, ADH4, CCN1, HNRNPR,
APEX2, RBM17, ARHGEF16, C5orf34, PCF11, FUCA1, OSBP, MSANTD2, TTC14, HOXB9, CIAO1, PKM, CYP1B1, MAGED1, SDHA, AK8, H2BC12, ARPC1B, RO60, FBXO34, SORBS3, MXI1, KNOP1, SRRM1, PLOD2,
VILL, CRYGN, P3H1, CLEC2D, RPS6KB2, SHPK, VAMP8, BAX, HNRNPM, TTC32, CCDC88B, EXOSC10, TLE3, CUL3, SLC25A45, SPATA1, EHD4, ETV5, TRHR, ACP2, CHD6, OPA3, ERLIN2, SRRD, LCN8,
THAP2, CBX6, SVEP1, AKAP8L, TTC17, CRPPA, IGLV3-22, TPO, ATG13, CEPT1, USP25, SLC7A11, FBL, CDADC1, HSPA2, FAM9B, VTA1, LDAF1, HSDL1, QTGAL, TRMT61B, CFAP70, NAB2, TAMM41, TAB1,
ANKRD44, RAC3, TRIR, FCF1, NEDD4L, OBSCN-AS1, ZNF461, WDR59, GNB5, FANCD2, CASTOR3P, ZNF460, VCF2, MIR1915HG, PAQR5, EVA1A, CDC50A, TEX9, ARMC1, PSD, SLC9C2, DOCK4, AREG, KRT19, PCLAF,
UBIAD1, IL17RB, DARS2, DNLZ, POLN, MRPL21, SOCS2, MAP3K7, EYA4, MRPL54, MEX3B, PEAK1, SCN8A, RNF13, GNPTAB, C2orf81, MARVELD3, OR8D1, RAB4B, PXMP4, ARHGEF25, JUN, NTNG1, RPL11, NEDD4,
TMED1, CCL15, MRPL4, IL10, PTDSS2, SLC9A1, STC2, LAMP2, ZKSCAN1, PARD3B, MCUR1, AGO2, TMEM266, FUNDC1, SHE, UBA1, CCDC47, ABT1, PRPF6, USP38, SF3A2, MAN1C1, ALPK1, MYH3, MTERF4,
DYNLL1, LAMA4, ENSA, PNRC1, CSF1, ERH, MGST1, AKNA, CMAS, GMIP, PREP, ZCCHC2, TAF5, SRRT, POLK, SLC12A2, DUSP13B, CASP8, KANK1, ZNF362, PLK4, PTMA, NACC2, STRAP, NUP107,
UBE2Z, ITGAE, TGDS, IQCB1, GPR87, IRF3, PCK1, PARD6A, ARIH2, C2orf15, SACM1L, TNP2, FLVCR1, SLC12A7, POLR3K, NIBAN2, SSR1, EPB41L2, FCHO2, MGRN1, TMED9, SLC36A4, PPP1R3F, HMMR, RAB40B,
KPNA6, SMPD4, PANK3, MTMR4, PRAME, PLXDC1, ACBD4, PHF7, PPP1R26, LRRTM2, TMX3, MCM6, SRSF3, FANCB, ATP8B3, ZCCHC7, ALDH16A1, JRK, PRND, TSEN34, MARCHF6, SRSF10, ARPC2, FMC1, CWC22,
DMAC2L, SH2D2A, ZNF567, SNAP23, TNFSF18, PGD, FRY, PCDH1, COQ9, HSPA1B, RASGRP4, SMYD3, GPR107, CDC34, NFE2L2, CASC3, SPRY2, ZFAT, KRTAP4-12, NANS, VAV3, CANX, NUDT19, ZNF77, ESS2,
FNIP1, TMEM178A, PPP2R3B, PHTF1, ELF4, ZNF185, MBNL2, NDUFB6, CFAP53, MDM4, CENPW, SLC47A2, RSRC1, MMS22L, WDR45, RASGEF1B, MAT2A, MAGOHB, RAB11FIP1, TATDN2, WHAMM, OR4K14, SCAND1, ENOX1, BRINP1,
GMPPB, MAG, CLPB, GFM1, CDCA7, DUSP2, BTBD18, PREPL, AIG1, KIF13B, G0S2, ALKBH6, PRRC2B, H2BK1, RBM15B, CHN2, ZNF286A, TXNDC11, PTPMT1, SLC7A7, ITPRIPL2, COASY, LRPPRC, PSMC5, TGFA,
ADI1, RAPH1, CENPI, PHF5A, TMEM263, RGS20, RMND5B, HRK, TM4SF18, C1orf146, PRRG2, OXLD1, PIK3CA, IL6ST, TIMM10, DMRTA1, CHMP4C, PRKCSH, LTN1, ARMC10, LRP8, AZIN1, NFE2L1, DHCR7, SLC4A5,
RSPRY1, TAF10, RDH10, KLF15, SLC71A1, ABHD6, PAFAH1B1, PABPC4, FRG1, RPA3, KLHL33, UBE2E3, DELE1, FKBP7, CLK1, ANKUB1, SOX6, ARL14EP, CCHCR1, PPCDC, PFDN4, DALRD3, EIF6, TLR1, PARVB,
NT5C2, GIPC1, LRRC74B, PPP1R3D, ROCK1, SACK1D, PLXND1, SLC25A10, LNPEP, MTR, CABLES2, RELL1, ZWILCH, TTLL7, RNF166, GLRX3, CENATAC, SMC3, BANF1, ATP23, MRPL19, GPRC5A, USP18, RSBN1, URB2,
DNAJC21, GPRC5B, AP3S2, YBX1, ZNF263, SLC35G4, DRAP1, GSTA4, MINPP1, UBE2F-SCLY, PFKFB3, WARS1, PUSL1, H1-10, USP35, SLC35E2B, YWHAE, HLA-DMA, PTBP1, C2orf92, STIM1, MARS1, PC, LIN54, ESCO1,
ERMP1, SPIN1, VMA12, CD109, PPIH, ALG14, CCT6A, CNOT10, RGL1, FZD10, SORBS2, PPRC1, SKIDA1, TGM2, NPFF, RNF44, RNF225, IQGAP3, SF3A3, SEC63, ZDHHC24, USP28, RPLP0, NIF3L1, ABCA2,
RPL23, SEC61B, SEMG1, TBL1X, HYOU1, SLC39A6, CREBL2, PANO1, LRP11, INKA2, NME1, SNX27, POSTN, RYR3, OSTF1, HS1BP3, OGA, PPM1K, HNRNPA2B1, SRRM3, RPF2, HARBI1, MAPKAPK5, EIF2AK4, SAT1,
TMEM59, DHRS9, ZNF397, SLBP, ZNRF3, MTCL2, BCDIN3D, MED29, POLR2I, JOSD1, DAPK3, CDK16, RPUSD3, INVS, SFSWAP, HOXD12, ZFPM1, BBS5, PLP2, MAPK13, DDHD2, EXOC2, CYB5D1, TGM7, LARS1,
RIC8B, SSRP1, NFYA, AFF1, PHKA2, SLC2A13, WBP4, NXF1, SLC2A4, PGP, ARHGAP24, ACSM4, TSC22D1, PDLIM3, IFT20, LRRC63, P2RY14, GOLGB1, SECISBP2, GPR137C, NHP2, EVI2A, DEPP1, CYP51A1, PTPRU,
THAP9, ECPAS, H2BC14, C19orf44, UBE2L6, EEF2K, UBALD1, GABARAPL1, H3C1, CHRAC1, EPHX2, ST6GAL2, SRP54, SIL1, METTL18, XPC, MAZ, MATK, PARP1, CD22, OPA1, GET1, HECTD4, CDK20, ORC3,
PTGES3, OR10S1, MRPS23, C2CD4A, MSR1, PCYOX1, TENT5C, CHUK, HAUS4, GPATCH11, ZMYM6, ZNF709, NR1D1, S100A14, FOCAD, ARHGEF33, CDR2L, IRF2BP2, DNAJC2, ARL2, DST, HNRNPH1, PGBD5, ZNF674, CGAS,
SIKE1, OSR1, ANKRD24, FAM229B, SMPD2, COL28A1, PDF, RPAP1, ARRDC1, UQCC1, ATG2A, KCNIP2, NCKAP1L, TDG, UBFD1, MPST, EHHADH, ANKRD18A, NDUFA11, ZC3H18, VPS39, CFAP96, DCHS2, ADAT3, RPL29,
EPHB2, PIP5KL1, RAP2B, SOX12, NR1I3, MAMDC4, PDCD5, MED14, FEN1, FAM110A, METTL25B, ERI2, KLHL22, ARL5A, ROBO4, CUL2, HERC6, CPSF4, NOL8, NDUFB2, CDCA7L, PSMC3, SPRING, BMPR1A, NOL11,
ANKMY2, RAMP1, UBAC1, PCCB, RPS5, ALG13, UROS, MRPL39, EIF2B1, TTC27, RABAC1, RSPH6A, WIPI2, P2RX1, ELK1, TRIP4, CXCL8, ZNF106, CTDSPL2, MYH13, TOMM34, BBOF1, PTK6, THEM6, AFM,
ARHGAP21, SLC22A4, MRTFA, RNF217, ADGRF4, ZW10, RFC5, RMDN3, PDE4A, AJAP1, GPR137, WWOX, FAM13B, SEC16A, TMC7, ZDHHC4, LRRK1, MSMO1, FOSL2, FOXRED2, CAPN15, DNASE1L1, IFIH1, BTBD9, SNX10,
SNRPF, TERF2, PRDM1, JKAMP, BLM, YJU2, GMFB, C19orf85, CYB5D2, PSMA5, RGS3, AKT2, NARS1, TMEM138, MECOM, DEDD2, H2AZ2, ENHO, C16orf86, GTF2H1, RNF128, MAP2K6, ROPN1L, CTSH, RGS5,
KBTBD4, KLHL26, CEP162, JMJD4, DMTF1, FOXO3, TOMM40, CACNA2D4, BEST3, TUBB4B, MORN2, FBXL14, FHAD1, SYTL1, HOXA6, RCAN1, PPP2CB, SEH1L, EDEM2, TSSK4, CERS2, REV3L, UTP23, MMRN2, SLC25A44,
GSKIP, RBFA, TAP2, TAOK1, ANP32E, RTL3, AP2A1, SLPI, WFDC3, SACK1H, ADD2, ZNF79, TSLIG3C, HS6ST2, ZNF205, PPM1H, PFKL, RANGAP1, LAS1L, CALM2, ITGB1BP1, PIRT, TVP23B, GDPD1, MSANTD3,
LY96, VPS45, THAP6, LHPP, SPAG4, MYSM1, KEL, CRABP1, LHX4, SIGMAR1, APRT, FZD2, TMEM128, PEX13, NFATC1, FBXO46, MAFA, PDAP1, ARF4, NUP214, RBM4, DTX3L, AKAP10, SF3B1, RTEL1-TNFRSF6B,
GATA6, FGF18, ATF5, INTS5, LY75, NUMA1, ADGRE3, INSM2, LHFPL2, DDX51, PIMREG, SRPRA, DORIP1, EXO5, PDE4B, ANXA2, EIF1AX, FLYWCH2, CRKL, FEM1A, GALK2, PIGP, ST3GAL2, TEX2, RNF212,
SHLD2, SLC9A8, TNFAIP3, COA3, BRF1, SMG6, AREL1, PAFAH2, EIF1AY, LIPI, TCP11L1, SLC5A12, CHMP3, USP34, TSSC4, BAG3, CBX4, GATD1, LEAP2, ROCK2, FBXW8, CAPN10, HYAL3, MS4A8, GPR3,
S100A11, SERF2, CHEK2, SYNC, SYT7, VRK1, POC1A, EIF2AK3, MPZL1, FNDC4, CCDC85C, CGGBP1, AIF1L, EEIG1, MDN1, OLR1, ZNF283, RARA, PRRC2C, STYK1, ANKLE2, VDAC1, RFT1, CC2D1A, ZNF281,
KLKB1, SNX1, TLN1, PITPNA, AHDC1, USP40, DERPC, MINDY2, ZNF84, DNAJC7, PTPDC1, MYO9B, ZNF319, CNOT7, INTS7, PCED1B, GOT1, TPGS1, ACOX1, ATOX1, TSR3, ZBTB43, LSM6, SCN2A, KNL1,
TMEM209, SUGT1, INTU, LRIG1, TM2D1, RIBC1, SLC25A16, MMP19, SEC23IP, IZUMO1, APP, UQCRQ, AMDHD1, UPRT, DCLRE1C, NVL, EPB41L4A, LRTOMT, TRAPPC11, KDM4D, ATP5IF1, PIGBOS1, TBC1D8B, PEAR1, B4GAT1,
GINS4, MGAT5, DEF6, ART5, CKLF, SGO1, MRPL12, CFDP1, COG3, PRKDC, CENPK, ATP5F1C, ZNHIT3, ZFAND3, PLA2G4F, MPPE1, NOL6, NPAS2, HASPIN, TMEM182, GINM1, UBE2V1, SNRNP35, ABHD14B, SKP2,
STMN2, TEX30, STN1, AP2S1, HIPK1, GRM7, SH3BP4, TRAPPC3, SF3A1, EP400, HS3ST5, TCEANC2, LYVE1, COL4A2, KREMEN2, DYRK2, SPG7, DYRK3, OXTR, ZGLP1, MFF, GSK3B, ITGA6, ATP13A4, BRD10,
MTMR9, BOD1L1, PRKAG2, RNF145, OTUD3, UBXN1, HOOK3, SLC7A6, ZNF142, XK, MCRS1, VEGFA, RHOG, TSC22D3, FGF11, ARRB2, C20orf203, FARP1, RNF114, RPL41, RHBDF1, UNC13D, GNPNAT1, WDR35, BRWD3,
AP1S2, CCDC191, ADO, STAT4, ATP6V1G2-DDX39B, ODAD1, COX14, PCDH9, ASMTL, LAMP1, AMIGO2, HEXIM1, BET1, ZMYND12, STX17, PDE1C, NPC1L1, EMC10, TRIM39, DCUN1D5, MBD6, HRAS, PALS1, NKRF, SFT2D3,
RRP1B, IDH3B, KDM6A, PRKCE, SSH2, CACTIN, ANKRD42, UBXN7, NUP43, ATP6V1G1, SLC25A20, TDRD1, APOC3, ME1, POP1, DOK2, SSTR5, PTPRH, DLST, TSNARE1, SKA2, TRAJ17, PLPP6, CCDC25, CFAP69,
IL23A, BBS12, MAPRE1, GRM2, C17orf100, HNRNPA1, PPP3CB, ZNF81, ZNF703, PSMD3, KIF22, PCK2, GALR2, PTGDR2, OR4X1, GEMIN2, ZNF341, RAB13, MTMR2, TMEM256-PLSCR3, ZSCAN32, ALYREF, STK3, PLA2G4A, CFAP251,
KRTCAP3, MEX3A, COL11A2, CIAPIN1, PCNP, SPATA2L, SPOPL, TMEM63B, ANKRD49, HEATR5B, WDR31, COX20, TLCD1, VEGFB, EPN1, STIL, LARP1B, TSHZ1, CAPRIN1, EOMES, OR2T34, USP42, AKR1D1, NBAS, SH3TC1,
ZGPAT, SH2B1, CNST, UIMC1, GSPT1, ADAM12, ZSCAN31, POMT2, SLC25A28, CLDN16, RAD23A, BTN2A1, MELTF, AGFG1, NUF2, SLC30A7, KRT3, H2BC9, NTS, MLEC, GLYR1, POLDIP3, HCFC2, CAT, NARS2,
GPSM1, WRN, SWAP70, SLC39A11, DPP8, KLHL38, ELOF1, NAT10, EAF2, CNPY2, LIX1L, CARD8, TRAPPC12, HAUS3, RAI1, RBM23, APAF1, DDX55, APOE, PHIP, SDE2, KRTAP4-4, KCTD10, SYNE2, WWP2,
IFI27L1, COQ3, OAF, CLNS1A, MARCHF7, NPDC1, PPP2R1A, ICAM5, TM2D2, RCAN3, SYDE2, C15orf40, OR11H6, RAB5IF, ZSCAN25, SPATC1, TLL2, TSPYL6, BABAM1, PSMD14, TSPYL1, CLUH, DOCK8-AS1, RAB3D, CCL15-CCL14,
PDHA1, CYB561, NLE1, SP1, ITGB1, CHMP6, ZNF830, TMSB4X, ZIC2, FAM186A, CEP76, USP54, COL6A1, KCTD16, NECAB2, TYSND1, PTPN1, UBE2B, DHX8, GOLPH3L, MRPL22, FGD1, ARL1, PRKAA1, FAM184A,
BRAP, PEX1, PEG10, MAPK1, KCNJ13, FUT1, MED31, LMO7DN, NAA16, E4F1, RNF103, DGAT1, ADGRB1, SPATA24, SEMA4A, USF2, TTC29, NCAPG, MTFR1L, ESR1, FBXO16, LRRC39, PTCD3, MARVELD2, MCM3AP,
TBC1D23, NKIRAS2, ADAM28, PPAN, FYB2, NRP1, MEGF8, ATF6, SMOX, KLHL24, DOLK, B3GNT5, HDAC2, NPHP1, DNAJC4, MAX, RHOBTB3, RPUSD2, ISL2, FJX1, TBC1D10B, PPDPF, ANG, PARP3, TEX12,
YWHAG, TNK2, DDX56, DLG2, ZNF791, FIBP, MADD, LTA, NUP98, SESTD1, TNIK, RNF113B, TTC4, IDH3G, ARFGAP2, JMJD6, USP36, GORASP2, ZNF57, TRIM66, CAPG, KLF10, AMD1, REXO5, CARS2
